microRNA set: negative regulation of postsynaptic density organization (GO:1905875)
Species: Mus musculus
Database: miEAA, GO Annotations indirect mature

microRNAs (1):
- mmu-miR-541-5p
